# hyperinsulinemic hypoglycemia

Organism: Rattus norvegicus
Source: Alliance of Genome Resources disease annotations
Evidence codes: IEA electronic annotation

A carbohydrate metabolic disorder that involves low blood glucose resulting from an excess of insulin.

Associated genes (2):
- Gck (glucokinase): implicated via orthology, IEA based on GLK1 (Sce)
- Abcc8 (ATP binding cassette subfamily C member 8): implicated via orthology, IEA based on Abcc8 (Mmu)

Further genes annotated to more specific terms (9):
Ctns, Glud1, Hadh, Insr, Kcnj11, Slc16a1, Slc25a36, Slc25a36-ps1, Slc25a36l1

Identifier: DOID:13317
Synonyms: autosomal recessive hyperinsulinism; familial hyperinsulinism with pancreatic nesidioblastosis; hyperinsulinemia hypoglycemia of infancy; hyperinsulinemic hypoglycemia of infancy; infancy hyperinsulinemia hypoglycemia; islet cell hyperplasia
Parent terms: is a hypoglycemia
Child terms with annotated genes: familial hyperinsulinemic hypoglycemia 7 (2); familial hyperinsulinemic hypoglycemia 4 (1); familial hyperinsulinemic hypoglycemia 3 (1); familial hyperinsulinemic hypoglycemia 6 (1); familial hyperinsulinemic hypoglycemia 2 (1); familial hyperinsulinemic hypoglycemia 1 (1); familial hyperinsulinemic hypoglycemia 5 (1); familial hyperinsulinemic hypoglycemia 8 (3)
